Organism: Homo sapiens
Source: ChEA3 tissue library, lymphatic
Content: genes co-expressed with the factor in samples of this tissue

Co-expressed genes (300):
PPIL6, CTD-2521M24.4, OR51E2, LLNLF-187D8.1, LCTL, GRM6, THAP5, TMEM67, RP11-354K4.1, DEPDC4, GALR1, RP11-2I17.1, NSRP1P1, RP11-1016B18.1, HNRNPA1P68, CELF5, PCDHGB6, AL360294.1, ZNF599, CIMIP5, ZNF667, MAGEA10, RP11-307A17.2, HTR3B, AL590235.1,
PNO1, ZFP69B, ALOX12P1, OCLM, TMEM145, RP11-483G21.3, PRSS40A, AC074019.2, STPG1, TDRD12, SLC36A2, ATP5MGL, RP11-44F14.1, IZUMO2, CTD-2206N4.4, RBFOX3, RPS15AP10, HLCS, CEP89, RP11-490K7.4, RP5-1000K24.2, ATXN2, FAM76A, FOXI3, AGBL4,
MGAT4C, PCDHA5, GSTT4, HYAL4, CYP27C1, AC010287.1, SRSF12, RPL7L1P10, KAT7, TFF2, RP11-393I2.2, SYDE2, LRRC49, MTCO3P21, MARVELD3, PNLIPP1, TMEM210, SLC19A4P, ZG16, C10orf67, CCDC62, ST8SIA5, AARD, CFAP221, MAS1,
RHOT1, FOXL2NB, RPL7P25, SACK1F, KCNA6, ANKRD45, OR7A17, RP1-296G17.3, CDH7, RP11-74M13.4, SLC15A1, FAM227A, KRT18P59, PGAP1, RP5-1198O20.5, CH17-60O17.11, IGHVII-44-2D, PCDHB9, TMPRSS11BNL, ZNF568, LPO, KCNMB2, AKR1D1, ICA1L, CTD-2349B8.1,
KLC3, OR7E94P, RO60, TERF1, RP11-64D22.1, OR4A14P, GRIN3A, FAM221B, RP11-428G5.7, AC009967.3, BNIP3P28, CELF4, HNRNPA3P15, KIF6, HYKK, RP1-37M3.8, FGF8, RBMY2FP, ZCCHC7, AC063976.7, PANO1, RPS3P2, CCNB3P1, WTAPP1, RP11-123C21.2,
YWHAQP5, ARHGAP42P5, ANKRD30B, LINC03042, ZNF543, RP5-928E24.4, MS4A5, CEACAM22P, GTF2IP11, FTLP10, STK31, ZNF157, NAP1L6P, RP11-687F6.4, AL356289.1, KSR2, ZIK1P1, OLA1P3, VEZF1, PHLPP1, RP13-130D24.1, RP11-617J18.1, SUN3, PRR19, DUSP28,
ETFBKMT, AF111168.1, AC008522.1, TSSC2, AL645728.1, TPM4P1, NUCLEOLINP1, PPM1D, RPS20P15, ZNF562, ZBTB8A, DNAI4, GRK7, RNF223, BOLL, PCDHB1, ZNF121, MOBP, FAM9B, USP9YP3, DPYSL5, WHAMMP2, FAXC, LHX4, SEC22A,
INGX, RSPH3, CYP20A1, MINAR2, RP11-545M17.2, ZBTB8B, RP11-386I23.1, FAAP24, UPF3AP3, ZNF426, CA6, RP11-176H8.1, TMPPE, KCNA7, PABPC1P1, CYP4F8, TMEM105, RP11-597D13.7, AKR1B10P2, SLC60A1, MTRNR2L5, NUFIP1P1, AMER2, TM4SF20, PTH2R,
ZNF382, RPL7P41, DNAJC16, ARSK, RP11-570L14.1, WNT9B, RAB2B, RP11-266I3.1, CTD-2542C24.2, NAA15, NOXO1, MDH1B, MRPS17P1, PRMT8, RP11-77H9.1, CTD-3116E22.6, MTRNR2L7, HAP1, CDIN1, CLIP1, ZNF292, GDPD4, PRSS55, PIWIL2, RP11-829H16.5,
RP3-391O22.3, OPRM1, ZC3H8, PDE11A, ZNF180, P2RX3, SLC14A2, ECT2L, SMIM31, RP11-597G23.1, B3GAT2, CSPG4P12, DOCK7, TRIM73, RPS17P5, OR8S1, MTND4P23, AC004980.9, AL353662.1, SCGB3A2, RP1-27O5.3, ZNF451, RP11-383F6.1, MEIOC, SLITRK4,
AMD1P4, RPL34P6, ZFHX2, BLTP3B, ZNF284, FLJ42102, STAC2, MTOR, RNF168, PCSK2, RPL21P123, RP11-167N24.3, EIF2S2P5, RP11-792A8.3, AIPL1, RPS20P22, OFCC1, NONOP2, NPAT, AGGF1P8, PLEKHD1, SPATA31A7, CTC-359D24.3, PIK3CB, KIRREL3,
OR52U1P, LMX1B, RP11-231P20.2, ZNF273, RP11-428L21.2, ASB11, PIGW, RPL23AP35, ZBTB21, PSMD10P1, CYP2B7P, IGHVII-44-3, SLC24A2, PCDH11Y, RTBDN, RP11-46H11.2, PAPPA, NECAP1, CCDC59, HNRNPA1P3, HMGN1P36, AC010522.1, KLF3P1, AL132640.1, AC016894.1

Transcription factor: ZNF677 (zinc finger protein 677)
